GO term: cilium movement involved in otolith formation
Species: Danio rerio
Database: Gene Ontology annotations
Description: The directed, self-propelled movement of cilia of inner ear epithelial cells, resulting the aggregation of otolith seed particles.
Identifier: GO:0003355
Parent terms: is a epithelial cilium movement involved in extracellular fluid movement; part of otolith formation
Aspect: biological process
Evidence codes: IMP mutant phenotype

Genes annotated directly (2):
- drc4 (dynein regulatory complex subunit 4): involved in, IMP PMID:19043402
- lrrc23 (leucine rich repeat containing 23): acts upstream of or within, IMP PMID:29475374
